# adrenergic receptor signaling pathway

Organism: Xenopus laevis
Source: Gene Ontology annotations
Aspect: biological process
Evidence codes: IEA electronic annotation; ISS sequence or structural similarity

A G protein-coupled receptor signaling pathway initiated by a ligand binding to an adrenergic receptor on the surface of a target cell, and ending with the regulation of a downstream cellular process.

Genes annotated directly (4):
- lmbrd2.L (LMBR1 domain containing 2 L homeolog): acts upstream of or within, ISS
- adrb2.L (adrenoceptor beta 2 L homeolog): acts upstream of or within, IEA
- adrb2.S (adrenoceptor beta 2 S homeolog): acts upstream of or within, IEA
- adrb1.L (adrenoceptor beta 1 L homeolog): acts upstream of or within, IEA

Further genes annotated to more specific terms (1):
- adcy9.L (adenylate cyclase 9 L homeolog)

Identifier: GO:0071875
Synonyms: adrenergic receptor signalling pathway; adrenoceptor signaling pathway
Parent terms: is a G protein-coupled receptor signaling pathway
Child terms with annotated genes: adenylate cyclase-activating adrenergic receptor signaling pathway (1)
